colorectal cancer
Mus musculus, PTMsigDB

Category: disease-associated sites curated by PhosphoSitePlus

Proteins with sites that go up (2):
- Hk2 (hexokinase 2): T473 up; PMID 30877036
- Pxn (paxillin): Y88 up; PMID 20133777

Proteins with sites that go down (1):
- Dusp4 (dual specificity phosphatase 4): T363 down; S390 down; S395 down; T361 down; PMID 22430215
